osteosarcoma
Homo sapiens, Rat Genome Database disease ontology annotations

A bone sarcoma that is located in bone that has material basis in cells of mesenchymal origin. It usually involves bones and less frequently extraosseous sites. It often involves the long bones (particularly distal femur, proximal tibia, and proximal humerus).

Identifier: DOID:3347
Synonyms: OSRC; OSTEOBLASTIC OSTEOSARCOMA; osteogenic sarcoma; osteogenic sarcomas; osteoid sarcoma; osteosarcomas
Parent terms: is a bone sarcoma; is a Bone Tissue Neoplasms
Child terms with annotated genes: localized osteosarcoma (1); bone osteosarcoma (4)
Evidence codes: EXP inferred from experiment; IAGP association of genotype and phenotype; IDA direct assay; IEP expression pattern; IGI genetic interaction; IMP mutant phenotype; ISO sequence orthology; ISS sequence or structural similarity

Genes annotated directly (77):
- AKAP12 (A-kinase anchoring protein 12): ISO PMID:19825367
- APC (APC regulator of Wnt signaling pathway): IAGP from ClinVar PMID:14574009
- BCOR (BCL6 corepressor): EXP from CTD PMID:22387997
- BMI1 (BMI1 proto-oncogene, polycomb ring finger): EXP from CTD PMID:21311599
- BRCA2 (BRCA2 DNA repair associated): ISO PMID:16964288
- BRD4 (bromodomain containing 4): EXP from CTD PMID:24646477
- CARD11 (caspase recruitment domain family member 11): IAGP from ClinVar PMID:18323416
- CBL (Cbl proto-oncogene): IEP PMID:22623369
- CCNB3 (cyclin B3): EXP from CTD PMID:22387997
- CDC5L (cell division cycle 5 like): IAGP PMID:18567798
- CHEK2 (checkpoint kinase 2): EXP from CTD PMID:11746983; IAGP from ClinVar; IAGP from OMIM; 19 more
- CITED2 (Cbp/p300 interacting transactivator with ED-rich tail 2): ISO PMID:19825367
- CPLANE1 (ciliogenesis and planar polarity effector complex subunit 1): IAGP from ClinVar PMID:22425360
- CXCR4 (C-X-C motif chemokine receptor 4): ameliorates, IMP PMID:31571016
- CYP3A4 (cytochrome P450 family 3 subfamily A member 4): EXP from CTD PMID:17279585
- DDR1 (discoidin domain receptor tyrosine kinase 1): IMP PMID:29039472 | severity, IEP PMID:29039472
- DHFR (dihydrofolate reductase): EXP from CTD PMID:19159907
- E2F1 (E2F transcription factor 1): IMP PMID:29039472 | severity, IEP PMID:29039472
- EFEMP2 (EGF-like fibulin extracellular matrix protein 2): exacerbates, IMP PMID:28339091
- EGFR (epidermal growth factor receptor): EXP from CTD PMID:22235915
- EGR1 (early growth response 1): IEP PMID:21283769
- EIF2S1 (eukaryotic translation initiation factor 2 subunit alpha): EXP from CTD PMID:14767549
- ERCC1 (ERCC excision repair 1, endonuclease non-catalytic subunit): severity, IAGP PMID:23098477
- ESRRA (estrogen related receptor alpha): EXP from CTD PMID:24967384
- EZH2 (enhancer of zeste 2 polycomb repressive complex 2 subunit): EXP from CTD PMID:14767549; IMP PMID:26265454
- FOLR1 (folate receptor alpha): EXP from CTD PMID:17473184
- GRM4 (glutamate metabotropic receptor 4): EXP from CTD PMID:23727862
- GSTM3 (glutathione S-transferase mu 3): IAGP PMID:20577141
- GSTP1 (glutathione S-transferase pi 1): EXP from CTD PMID:17152492
- HDAC6 (histone deacetylase 6): EXP from CTD PMID:34524571
- HSD17B10 (hydroxysteroid 17-beta dehydrogenase 10): treatment, IEP PMID:19449377
- IL3 (interleukin 3): ISO PMID:11268282
- JUN (Jun proto-oncogene, AP-1 transcription factor subunit): EXP from CTD PMID:18645001
- KCNH1 (potassium voltage-gated channel subfamily H member 1): EXP from CTD PMID:22248279
- KRAS (KRas proto-oncogene, GTPase): EXP from CTD PMID:40779492
- LOX (lysyl oxidase): EXP from CTD PMID:23886186
- LZIC (leucine zipper and CTNNBIP1 domain containing): ISO PMID:19444910
- MET (MET proto-oncogene, receptor tyrosine kinase): EXP from CTD PMID:22235915
- MIR106B (microRNA 106b): EXP from CTD PMID:22510560
- MIR130B (microRNA 130b): EXP from CTD PMID:22510560
- MIR302B (microRNA 302b): EXP from CTD PMID:23845851
- MIR328 (microRNA 328): EXP from CTD PMID:25605016
- MIR494 (microRNA 494): ameliorates, IMP PMID:35117781 | severity, IEP PMID:35117781
- MIR624 (microRNA 624): IGI PMID:31829261 | disease progression, IEP PMID:31829261
- MIR93 (microRNA 93): EXP from CTD PMID:22510560
- MMP2 (matrix metallopeptidase 2): EXP from CTD PMID:25605016
- MSH2 (mutS homolog 2): disease progression, IEP PMID:25503122
- MSH6 (mutS homolog 6): IAGP from ClinVar PMID:21056691 | disease progression, IEP PMID:25503122
- MST1R (macrophage stimulating 1 receptor): EXP from CTD PMID:22235915
- MTHFR (methylenetetrahydrofolate reductase): treatment, IAGP PMID:19159907
- MYC (MYC proto-oncogene, bHLH transcription factor): EXP from CTD PMID:24646477
- NR1I2 (nuclear receptor subfamily 1 group I member 2): EXP from CTD PMID:17279585
- NRAS (NRAS proto-oncogene, GTPase): IAGP from ClinVar PMID:17332249
- PHLDA2 (pleckstrin homology like domain family A member 2): EXP from CTD PMID:22021909
- PRAME (PRAME nuclear receptor transcriptional regulator): severity, IEP PMID:22390931
- PRDX2 (peroxiredoxin 2): EXP from CTD PMID:23911960
- PTBP1 (polypyrimidine tract binding protein 1): EXP from CTD PMID:34508303
- PTEN (phosphatase and tensin homolog): IAGP from ClinVar PMID:25512523
- PTH (parathyroid hormone): IDA PMID:22688001
- PTPRB (protein tyrosine phosphatase receptor type B): disease progression, IEP PMID:31829261
- RB1 (RB transcriptional corepressor 1): EXP from CTD PMID:27137931; IAGP from OMIM; IAGP from ClinVar PMID:10486322; 2 more
- RFC1 (replication factor C subunit 1): EXP from CTD PMID:19159907
- RGS1 (regulator of G protein signaling 1): EXP from CTD PMID:14767549
- RUNX2 (RUNX family transcription factor 2): EXP from CTD PMID:24646477
- SERPINF1 (serpin family F member 1): treatment, IDA PMID:17458711; IMP PMID:17479108
- SIRT1 (sirtuin 1): EXP from CTD PMID:27793039
- SMARCAL1 (SNF2 related chromatin remodeling annealing helicase 1): IAGP from ClinVar
- SOX2 (SRY-box transcription factor 2): EXP from CTD PMID:34508303
- TAF15 (TATA-box binding protein associated factor 15): EXP from CTD PMID:14767549
- TOPORS (TOP1 binding arginine/serine rich protein, E3 ubiquitin ligase): EXP from CTD PMID:14767549
- TP53 (tumor protein p53): EXP from CTD PMID:16211088; IAGP from OMIM; IAGP from ClinVar PMID:10411893; 7 more
- TSC2 (TSC complex subunit 2): IAGP from ClinVar PMID:25741868
- VEGFA (vascular endothelial growth factor A): EXP from CTD PMID:20158913
- WT1 (WT1 transcription factor): EXP from CTD PMID:28107196
- ZMIZ1 (zinc finger MIZ-type containing 1): EXP from CTD PMID:34508303
- ZMIZ1-AS1 (ZMIZ1 antisense RNA 1): EXP from CTD PMID:34508303
- ZW10 (zw10 kinetochore protein): EXP from CTD PMID:14767549

Further genes annotated to more specific terms (1):
- CCNG1 (cyclin G1)
